microRNA set: Transcriptional regulation by RUNX1
Species: Homo sapiens
Database: miEAA, miRPathDB Reactome mature

microRNAs (79):
hsa-let-7b-5p, hsa-miR-100-5p, hsa-miR-103a-3p, hsa-miR-107, hsa-miR-1238-5p, hsa-miR-127-5p, hsa-miR-1276, hsa-miR-1287-5p, hsa-miR-1293, hsa-miR-130b-3p, hsa-miR-138-5p, hsa-miR-146a-3p, hsa-miR-152-3p, hsa-miR-155-5p, hsa-miR-15a-5p, hsa-miR-15b-5p, hsa-miR-16-5p, hsa-miR-184, hsa-miR-185-5p, hsa-miR-186-5p, hsa-miR-194-5p, hsa-miR-195-5p, hsa-miR-200a-3p, hsa-miR-206, hsa-miR-212-3p,
hsa-miR-218-5p, hsa-miR-221-3p, hsa-miR-222-3p, hsa-miR-27a-3p, hsa-miR-27b-3p, hsa-miR-296-3p, hsa-miR-29b-3p, hsa-miR-302c-5p, hsa-miR-30c-5p, hsa-miR-31-5p, hsa-miR-3121-3p, hsa-miR-320b, hsa-miR-320c, hsa-miR-324-3p, hsa-miR-324-5p, hsa-miR-325, hsa-miR-34a-5p, hsa-miR-363-5p, hsa-miR-378a-3p, hsa-miR-3940-5p, hsa-miR-423-3p, hsa-miR-424-5p, hsa-miR-4483, hsa-miR-4507, hsa-miR-4758-5p,
hsa-miR-4766-5p, hsa-miR-4776-5p, hsa-miR-484, hsa-miR-497-5p, hsa-miR-5004-3p, hsa-miR-5693, hsa-miR-6090, hsa-miR-615-3p, hsa-miR-628-3p, hsa-miR-652-3p, hsa-miR-671-5p, hsa-miR-6745, hsa-miR-6748-5p, hsa-miR-6756-5p, hsa-miR-6757-3p, hsa-miR-6759-5p, hsa-miR-6766-5p, hsa-miR-6782-3p, hsa-miR-6793-5p, hsa-miR-6802-5p, hsa-miR-6822-3p, hsa-miR-6839-3p, hsa-miR-6850-3p, hsa-miR-744-5p, hsa-miR-760,
hsa-miR-8057, hsa-miR-92a-3p, hsa-miR-934, hsa-miR-98-5p
